Organism: Homo sapiens
Source: Enrichr library Orphanet Augmented 2021
Set type: genes associated with a disease
Resource: http://www.orphadata.org/

Genes (101):
- AC093162
- ADAM8 (ADAM metallopeptidase domain 8)
- ADCY7 (adenylate cyclase 7)
- ADGRE5 (adhesion G protein-coupled receptor E5)
- AKNA (AT-hook transcription factor)
- ANKRD13D (ankyrin repeat domain 13D)
- AP5B1 (adaptor related protein complex 5 subunit beta 1)
- APOBR (apolipoprotein B receptor)
- ARAP1 (ArfGAP with RhoGAP domain, ankyrin repeat and PH domain 1)
- ARHGAP27 (Rho GTPase activating protein 27)
- ARHGAP30 (Rho GTPase activating protein 30)
- ARHGAP45 (Rho GTPase activating protein 45)
- ARHGEF1 (Rho guanine nucleotide exchange factor 1)
- ARPC1B (actin related protein 2/3 complex subunit 1B)
- ARRDC2 (arrestin domain containing 2)
- CCDC88B (coiled-coil and HOOK domain protein 88B)
- CORO1A (coronin 1A)
- CORO7 (coronin 7)
- CSK (C-terminal Src kinase)
- CYBA (cytochrome b-245 alpha chain)
- CYBC1 (cytochrome b-245 chaperone 1)
- CYTH1 (cytohesin 1)
- CYTH4 (cytohesin 4)
- DEF6 (DEF6 guanine nucleotide exchange factor)
- DENND1C (DENN domain containing 1C)
- DNM2 (dynamin 2)
- EFHD2 (EF-hand domain family member D2)
- EHBP1L1 (EH domain binding protein 1 like 1)
- ELF4 (E74 like ETS transcription factor 4)
- EML3 (EMAP like 3)
- FMNL1 (formin like 1)
- GAK (cyclin G associated kinase)
- GMIP (GEM interacting protein)
- GPR132 (G protein-coupled receptor 132)
- GRK2 (G protein-coupled receptor kinase 2)
- GSDMD (gasdermin D)
- IFI30 (IFI30 lysosomal thiol reductase)
- IKBKE (inhibitor of nuclear factor kappa B kinase subunit epsilon)
- IL17RA (interleukin 17 receptor A)
- IL4R (interleukin 4 receptor)
- IRF1 (interferon regulatory factor 1)
- IRF5 (interferon regulatory factor 5)
- ITGAL (integrin subunit alpha L)
- ITGB2 (integrin subunit beta 2)
- ITGB7 (integrin subunit beta 7)
- KCNN4 (potassium calcium-activated channel subfamily N member 4)
- LGALS9 (galectin 9)
- LRCH4 (leucine rich repeats and calponin homology domain containing 4)
- LSP1 (lymphocyte specific protein 1)
- MAN2B1 (mannosidase alpha class 2B member 1)
- MGAT1 (alpha-1,3-mannosyl-glycoprotein 2-beta-N-acetylglucosaminyltransferase)
- MOB3A (MOB kinase activator 3A)
- MRTFA (myocardin related transcription factor A)
- MYO1G (myosin IG)
- MYO9B (myosin IXB)
- NBEAL2 (neurobeachin like 2)
- NCF1B (neutrophil cytosolic factor 1B (pseudogene))
- NCF2 (neutrophil cytosolic factor 2)
- NCF4 (neutrophil cytosolic factor 4)
- NLRC5 (NLR family CARD domain containing 5)
- P2RY8 (P2Y receptor family member 8)
- PARP10 (poly(ADP-ribose) polymerase family member 10)
- PLEKHM1 (pleckstrin homology and RUN domain containing M1)
- PPP6R1 (protein phosphatase 6 regulatory subunit 1)
- PRKD2 (protein kinase D2)
- PRMT2IP (PRMT2 interacting protein)
- PSD4 (pleckstrin and Sec7 domain containing 4)
- PTK2B (protein tyrosine kinase 2 beta)
- PTPN6 (protein tyrosine phosphatase non-receptor type 6)
- RHBDF2 (rhomboid 5 homolog 2)
- RHOG (ras homolog family member G)
- RIN3 (Ras and Rab interactor 3)
- RNPEPL1 (arginyl aminopeptidase like 1)
- S1PR4 (sphingosine-1-phosphate receptor 4)
- SELPLG (selectin P ligand)
- SH3BP1 (SH3 domain binding protein 1)
- SH3TC1 (SH3 domain and tetratricopeptide repeats 1)
- SHKBP1 (SH3KBP1 binding protein 1)
- SIPA1 (signal-induced proliferation-associated 1)
- SIRT7 (sirtuin 7)
- SLC8B1 (solute carrier family 8 member B1)
- STAT6 (signal transducer and activator of transcription 6)
- STK10 (serine/threonine kinase 10)
- SUN2 (Sad1 and UNC84 domain containing 2)
- TAPBPL (TAP binding protein like)
- TBC1D22A (TBC1 domain family member 22A)
- TCIRG1 (T cell immune regulator 1, ATPase H+ transporting V0 subunit a3)
- TFEB (transcription factor EB)
- TGFB1 (transforming growth factor beta 1)
- TMC8 (transmembrane channel like 8)
- TTC7A (tetratricopeptide repeat domain 7A)
- TYK2 (tyrosine kinase 2)
- TYMP (thymidine phosphorylase)
- UNC13D (unc-13 homolog D)
- UNC93B1 (unc-93B1 regulator of TLR signaling)
- VASP (vasodilator stimulated phosphoprotein)
- VAV1 (vav guanine nucleotide exchange factor 1)
- VSIR (V-set immunoregulatory receptor)
- WAS (WASP actin nucleation promoting factor)
- WWP2 (WW domain containing E3 ubiquitin protein ligase 2)
- ZFP36 (ZFP36 zinc finger CCCH-type)

Set: Combined immunodeficiency-enteropathy spectrum ORPHA:436252
